Klf15 (Kruppel-like transcription factor 15)
Mus musculus, TFLink, small- and large-scale evidence

Targets (252):
4931422A03Rik, Acaca, Acat1, Accs, Accsl, Acss1, Actb, Actg1, Actl6b, Akain1, Aldh9a1, Anxa11, Arhgap10, Arid5a, Arl4c, Asphd1, Atf4, Atf7ip, Atp11b, Atp13a3, Atp5mc3, AU040320, B4galt7, Barhl1, Bcl9,
Bphl, Btbd6, Bub3, Cacng2, Cacng3, Ccdc171, Ccdc51, Cdc42se1, Cfap210, Clcnkb, Cmip, Cop1, Coprs, Cops7b, Cspg4, Cth, Ctnnb1, Ctps2, Cyb5r4, Dcaf1, Dcaf6, Dchs2, Dclk2, Ddr1, Ddrgk1,
Dele1, Dipk1a, Disp2, Dmxl2, Dnal1, Dnlz, Dnmt3a, Dph6, Dpp8, Dux, Dynll2, Dynlt2b, Ecpas, Eefsec, Eif4enif1, Enah, Endod1, Entpd3, Ep300, Epb41l5, Eri3, Ern1, Esyt1, Ext2, Fbln2,
Fbxw2, Fetub, Fev, Fgfr1, Fry, Fzd7, Galnt6, Gars1, Gbx2, Glra1, Gm10642, Gm17606, Gm20715, Gm21974, Gmnn, Gstcd, Gtf2f1, Gtf2h5, Gxylt1, Hells, Hikeshi, Hint2, Hnrnpf, Hnrnpl, Hrh3,
Hsp90aa1, Igf2, Ints12, Itm2b, Kansl1, Kcnb1, Kcnh6, Kctd10, Kctd18, Kctd21, Kif13b, Klf2, Klf7, Kyat3, Lcor, Lemd2, Lhfpl4, Lhx3, Lipt2, Lrp11, Lrrc40, Lrrc56, Mcm2, Med22, Mettl21c,
Mex3d, Mff, Mfhas1, Mien1, Mindy1, Mixl1, Mpc2, Mrpl14, Msh5, Msmo1, Mx2, Myo1b, Naxd, Ncdn, Ndufb9, Nfkbiz, Ngly1, Nhsl2, Niban2, Niban3, Nmrk2, Nnt, Nphp4, Nrip1, Oat,
Olig3, Oxsm, Pan3, Pbx3, Pcca, Pcna, Pde6d, Pdia6, Pdlim7, Pgbd5, Phospho2, Pim3, Plekho1, Plin5, Ppard, Ppp1r12c, Ppp1r26, Ppp3cb, Ppp4r1, Prex1, Prkacb, Pten, Ptpra, Pura, Qki,
Qsox1, Rbm15b, Rbp3, Reep3, Rest, Rex1bd, Rho, Ric8b, Rph3a, Rpl7a, Rybp, Samd1, Sccpdh, Scrt1, Sdhaf2, Septin2, Serac1, Serpina3k, Setbp1, Sez6l2, Smarcc1, Smyd5, Snapc4, Snapin, Snrpa1,
Spire2, Srgap2, Srrm3, Ssc4d, Stat3, Stip1, Stkld1, Strit1, Supt6, Surf4, Synj2, Tatdn1, Tceanc2, Tcp11, Tent4b, Tet3, Thrap3, Tma7, Tmc6, Tmem59, Tmem63b, Tnc, Tob1, Trappc2b, Trappc3,
Triqk, Txlng, Ubac1, Ubc, Ube3b, Ube4b, Ubn2, Ubxn2a, Unc13a, Usp28, Usp31, Usp32, Usp35, Vkorc1, Vps37c, Vps72, Wdr41, Wdr82, Xkr7, Yif1a, Zc3h11d, Zdhhc17, Zfas1, Zfp236, Zfp644,
Zkscan8, Znfx1
